Structure: anal canal
Species: Mus musculus
Database: Alliance of Genome Resources curated wild-type expression
Identifier: EMAPA:18256
Parent terms: part of anal region
Child terms with annotated genes: anal canal caudal part (1); anal canal epithelium (7); anal canal mucosa (7)
Aspect: anatomical structure

Genes expressed here (23):
- Zfp24 (zinc finger protein 24): (TS23, RNA in situ) PMID:18096443
- Mgst1 (microsomal glutathione S-transferase 1): (TS23, RNA in situ) PMID:21267068
- Acaa1a (acetyl-Coenzyme A acyltransferase 1A): (TS23, RNA in situ) PMID:21267068
- Nod1 (nucleotide-binding oligomerization domain containing 1): (TS23, RNA in situ) PMID:21267068
- Dcn (decorin): (TS24, RNA in situ) PMID:7961765
- Rarb (retinoic acid receptor, beta): (TS22, RNA in situ) PMID:1966045
- Ugt2b34 (UDP glucuronosyltransferase 2 family, polypeptide B34): (TS23, RNA in situ) PMID:21267068
- Liph (lipase H): (TS23, RNA in situ) PMID:21267068
- Pcsk9 (proprotein convertase subtilisin/kexin type 9): (TS23, RNA in situ) PMID:21267068
- Esrra (estrogen related receptor, alpha): (TS23, RNA in situ) PMID:9256346
- Nefl (neurofilament, light polypeptide): (TS23, RNA in situ) PMID:21267068
- Abhd11 (abhydrolase domain containing 11): (TS23, RNA in situ) PMID:21267068
- Tmprss4 (transmembrane protease, serine 4): (TS23, RNA in situ) PMID:21267068
- Grhl1 (grainyhead like transcription factor 1): (TS24, RNA in situ) PMID:16831572
- Acaa1b (acetyl-Coenzyme A acyltransferase 1B): (TS23, RNA in situ) PMID:21267068
- Afp (alpha fetoprotein): (TS23, RNA in situ) PMID:21267068
- Krt8 (keratin 8): (TS23, RNA in situ) PMID:21267068
- Nop14 (NOP14 nucleolar protein): (TS23, RNA in situ) PMID:21267068
- Ttc22 (tetratricopeptide repeat domain 22): (TS23, RNA in situ) PMID:21267068
- Wdr31 (WD repeat domain 31): (TS23, RNA in situ) PMID:21267068
- Acsl1 (acyl-CoA synthetase long-chain family member 1): (TS23, RNA in situ) PMID:21267068
- Grhl3 (grainyhead like transcription factor 3): (TS24, RNA in situ) PMID:16831572
- Rmdn2 (regulator of microtubule dynamics 2): (TS23, RNA in situ) PMID:21267068

Further genes annotated to more specific terms (5):
- Krt5 (keratin 5)
- Lypd3 (Ly6/Plaur domain containing 3)
- Psca (prostate stem cell antigen)
- Serpina5 (serine (or cysteine) peptidase inhibitor, clade A, member 5)
- Trp63 (transformation related protein 63)
